Organism: Homo sapiens
Source: DSigDB
Evidence: Therapeutic Target Database

Inhibitor (5):
GABRA2, GABRA1, GABRA3, GABRG2, GABRA5

Compound: CHEMBL1080588
